Cell type: Corneal epithelial stem cell, Eye
Species: Homo sapiens
Database: CellMarker 2.0
Cell Ontology: CL:0000034
Papers: Enrichment of human corneal epithelial stem/progenitor cells by magnetic bead sorting using SSEA4 as a negative marker. Methods in molecular biology (Clifton, N.J.) 2013 (PMID 23690006) | Anatomical location and culture of equine corneal epithelial stem cells. Veterinary ophthalmology 2013 (PMID 23710670)
Tissue: Eye
Condition: normal

Marker genes (4):
- SSEA-4: experiment (PMID 23690006)
- CKAP4 (cytoskeleton associated protein 4): experiment (PMID 23710670)
- KRT14 (keratin 14): reported as CK14; experiment (PMID 23710670)
- KRT3 (keratin 3): reported as CK3; experiment (PMID 23710670)
